Organism: Synechococcus elongatus PCC 7942
Source: iModulonDB, dataset elprecise300
Method: independent component analysis of an RNA expression compendium
Expression variance explained: 2.73%

Member genes:
- Synpcc7942_0074
- Synpcc7942_0834
- Synpcc7942_1345
- Synpcc7942_1346
- Synpcc7942_1468
- Synpcc7942_1469
- Synpcc7942_1470
- Synpcc7942_1471
- Synpcc7942_1472
- Synpcc7942_1473
- Synpcc7942_1474
- Synpcc7942_1475
- Synpcc7942_1476
- Synpcc7942_1488
- Synpcc7942_1489
- Synpcc7942_1490
- Synpcc7942_1491
- Synpcc7942_2091
- Synpcc7942_2092
- Synpcc7942_2093
- Synpcc7942_2094
- Synpcc7942_2235

iModulon: ccm-2 iModulon
Regulator: ccmR
Category: regulatory
Overlap with the known regulon: precision 23%, recall 83%
